GO term: positive regulation of male gonad development
Species: Gallus gallus
Database: Gene Ontology annotations
Description: Any process that activates or increases the frequency, rate or extent of male gonad development.
Identifier: GO:2000020
Synonyms: positive regulation of testicular development; positive regulation of testis development
Parent terms: is a positive regulation of gonad development; is a regulation of male gonad development
Regulates: positively regulates male gonad development
Aspect: biological process
Evidence codes: IEA electronic annotation

Genes annotated directly: involved in, IEA (4):
DHX37 NR5A1 SOX9 ZFPM2
